GO term: amyloid-beta formation
Species: Danio rerio
Database: Gene Ontology annotations
Description: The generation of amyloid-beta by cleavage of the amyloid precursor protein (APP).
Identifier: GO:0034205
Synonyms: beta-amyloid formation; beta-amyloid polypeptide formation from amyloid precursor protein; beta-amyloid polypeptide formation from APP
Parent terms: is a amyloid precursor protein catabolic process; is a amyloid-beta metabolic process
Aspect: biological process
Evidence codes: IBA biological aspect of ancestor; IDA direct assay; IEA electronic annotation; IMP mutant phenotype; ISS sequence or structural similarity

Genes annotated directly (4):
- psen2 (presenilin 2): acts upstream of or within, IMP PMID:23666177 | involved in, ISS; IBA; IEA
- psenen (presenilin enhancer, gamma-secretase subunit): involved in, ISS
- aph1b (aph-1B gamma-secretase subunit): involved in, IBA
- psen1 (presenilin 1): acts upstream of or within, IDA PMID:10521267; IMP PMID:23666177 | involved in, IBA; IEA
